Transcription factor: DOF6 (AT3G45610) (part 5 of 5)
Species: Arabidopsis thaliana
Database: AGRIS AtRegNet

DAP-seq targets, PMID 27203113, continued:
PP2-A7, AT1G23510, HEN2, AT5G46030, AT4G26880, AT5G37250, AT5G60553, AT1G07870, UGE5, AT2G39910, AT5G10710, AT3G57470, RBP31, AT5G03880, AT5G14500, ESE1, AT1G70782, AT1G16310, PLC9, DPA, AT1G20515, AT5G24070, AT3G58730, ZEU1, MIR168b,
CDS5, AT1G08760, AT5G15022, AT1G37100, AT5G51110, BEE1, AT5G27650, AT1G53330, AT1G05290, AT1G12805, AT5G53380, AT1G79630, AT3G19970, DGAT3, AT2G09860, LCR34, NAC105, AT1G61470, BTS, AT2G20625, MYB116, AT1G69710, AT1G03670, AT5G08540, PP2-A1,
AT3G22968, AT4G20830, AT4G19760, AT5G29030, AT3G06620, AT3G43546, AT5G18090, DML2, AT3G30708, VAM3, AT1G29025, AT1G64920, CRY2, FH8, AT3G05570, AT3G58050, PLDP2, AT4G35655, TBL22, AT1G53039, AT5G38270, LON4, AT3G54070, SULTR3;1, GLU2,
AT3G61160, AT3G61898, DOF6, AAP1, GSL12, AT1G28080, FMO GS-OX5, AT3G52620, OTP43, HEC2, CYP72A7, POLGAMMA2, AT3G50030, AT3G55050, RAN4, MES3, ALPHA-VPE, TET6, IRX1, AT1G60160, PXY, EXO70H7, AT5G19095, AT5G10570, GLTP3,
ABCG4, AT5G03180, AT5G44390, AT1G42980, PUB9, AT5G44910, AT5G08240, FES1, AT2G44670, AT1G77855, AT1G78865, AT1G23180, AT3G13770, AT1G08270, Erv1, AT5G23400, BBX21, AT1G74630, AT1G73400, AT3G44160, PTR4, MYB64, CRK3, AT1G26190, AT3G57958,
AT1G12080, AT3G22940, AT5G60370, GTE6, AT3G17080, AT3G14170, ABCA3, AT3G59110, NUDX25, AGP9, AT2G21300, HB-8, NRT1.1, AT1G77640, AT5G25820, ATOEP16-2, MLO2, COBL11, PP2-A2, ROT3, AT5G27705, AT3G59660, AT5G23680, AT1G03280, AT1G53420,
AT5G48510, TUB9, AT1G75900, AT2G18540, MEE49, AT1G58410, PRK3, AT5G25440, AT1G21300, AT3G58540, AT3G22240, AT4G21895, AT3G57170, NDP1, AT1G48090, AT3G59430, AT4G08090, AT2G20060, BTI1, AT2G23690, AT3G21130, AT1G29290, AT2G12340, AT5G02570, CSLD6,
SAC51, FRA8, SAUR9, AT2G40050, AT1G22010, AT4G15242, AT1G04430, AT4G01671, AT2G13410, AT1G52310, LBD9, AT4G26470, AT5G10620, AT3G15450, AT2G25670, AT3G59230, RRS1, AT5G03668, AT3G44390, BLT, TBL39, AT1G54450, AT2G32150, AT4G11940, HWI1,
ATHB13, AT1G58040, THO1, AT5G60610, CDPK19, AT3G51750, AT1G19600, AT5G58410, AT3G04020, AT1G63010, AT3G11860, AT2G17850, AT2G28460, AT1G54730, INT3, AT4G32820, DML1, SARK, MIR169f, MYB118, AT2G04070, PUP15, AT1G45150, AT5G18950, AT4G20230,
LYM2, AT3G57970, QUL1, AT3G13500, TAFII59, AT4G17690, AT2G05830, eEF-1Bb1, AT5G04310, AT2G42990, UVR3, AT5G24350, AT5G40348, ARI5, AT4G03230, NGA4, CcdA, TPS1, AT5G25102, AT1G61230, NHX5, AT1G54890, AT4G16540, AT1G66020, AT1G71060,
AT3G45245, AT1G11370, MRN1, MAF1, UBP11, AT1G14755, AT3G09505, AT2G06922, CML11, AT2G02795, AT3G57640, PKR2, AT3G22136, AT5G06750, AT1G51080, HB33, AT1G48670, AT1G52470, TRM22, AT1G32600, LCR82, AT2G35290, AT4G14661, MIR426, AT3G45070,
PHB3, WLIM2a, AT1G53785, PHS1, AT3G29680, AT1G63720, AT1G33835, AT1G24160, AT2G11320, AT2G23321, AT1G69280, TL29, AT4G11550, CYP89A5, AT4G03610, AT5G23170, AT5G44220, TET8, DXPS1, AT1G24735, AT5G47150, AT5G17840, AT4G25410, AT5G16070, AT1G14710,
APS3, CAD1, LCR84, AT2G06020, AT5G16470, AT3G45243, AT1G11925, AT3G29460, AT4G19440, AT1G11240, AT1G71070, DA1, AT1G29090, AT5G37870, AT5G17460, AT1G25300, COI1, GH3.17, AT5G03660, NOI, GLYI8, NRP1, AT4G33110, AT1G76800, PSBP-1,
MYB3, AT3G60450, ENDO2, AT1G37120, AT2G18070, AT5G59055, AT3G31360, SRP2, AT5G40520, EMB1080, AT2G10160, AT3G16820, AT1G11660, AT4G10990, AT1G02305, AT4G34630, AT5G45085, NAC050, AT3G57280, AT1G79070, AT1G58590, FUT5, CRR3, AT4G29450, AT4G29980,
GSTU5, AT3G19100, SAHH2, AT3G47800, AT3G26115, ROP1, AT3G25014, AT4G04460, AT3G20870, AT1G67910, AT1G72210, AT2G35260, AT5G48175, AT1G02040, NRT1.5, HST, AT1G77405, MYB92, ACT9, AT2G28750, AT2G13520, AT1G47330, RABH1e, AT2G07110, MEE3,
AT3G46630, RS31, KCS19, AT5G03495, ADT1, XTH29, AT4G13790, AT4G18000, AT4G16230, EP3, AT5G22810, SRO2, AT5G55720, AT3G45248, TTN5, XYL4, AT1G32470, NDB4, AT5G08139, AT5G45780, ASG8, ZFN1, AT1G62480, AT2G06822, GSTU20,
CDPK9, AT1G72810, AT1G51380, AT4G04200, AT3G50020, AT1G33785, AT2G11210, ABR1, AT1G69790, AT5G64850, AT2G43320, AT1G11730, GRI, AT2G04230, AT3G22810, AT4G24170, AT1G33330, AT2G29995, scpl37, AT1G24530, AT5G41612, GYRB2, RABA1c, PRK5, AT4G31115,
AT1G74150, AT2G31080, RTE1, AT1G36110, AT2G42320, AT2G40390, AT2G05320, AT4G02465, AT1G36225, AT1G21560, PHR1, RHA1B, PEX22, AT1G19715, AT3G19550, AT3G24615, AT3G14780, RBL, AT2G04675, ACLA-2, AT5G24190, AT2G30220, SHI, AT2G38790, AT5G32037,
AT3G46800, AT4G24231, AT3G49610, AT2G38180, AT4G01380, AT2G44065, SEP1, AT1G17780, GS2, AT5G07970, AT4G21065, AT2G39710, AT4G26550, AT5G15265, CYP721A1, AT5G06755, AT4G35750, AT5G13950, AT1G10750, AT5G65305, AT4G29110, ECT1, AT1G54950, AT1G54620, AT3G59710,
AT2G21920, SEP3, NPC3, AUG4, AT3G29270, AT3G49230, MIR166b, AT5G27890, NSH4, AT1G78060, TMT1, AT3G49400, AT5G54980, AT2G48080, XK-2, FIB4, AT5G63620, AT3G60700, MYB66, AT1G12000, AT3G48980, AT1G23340, AT5G66650, AT4G19780, AT3G47370,
CYP81D4, NRAMP2, HB40, AT3G05725, AT3G44704, AGP27, TFIIB, DPMS3, NAC6, AT3G53190, AT4G08820, HDG8, UBP14, CSLC12, AT3G30187, AT5G19880, AT2G05030, AT3G30110, AT4G31430, AT5G26810, AT4G17360, PMEAMT, AT3G47120, VAL3, AT5G51920,
AT2G34140, BBX28, AT4G32870, AT4G33230, AT3G26140, BST1, AT5G65340, PDE345, AT3G45242, GLR3.4, AT1G48180, AT2G25120, RRF, CPK9, AT1G75060, PRK4, AT3G29050, AT5G45480, CYC1BAT, AT1G65570, PHO1, AT2G16690, AT4G16610, HAT3, PAP19,
AT5G33381, AT4G15640, AT2G25770, UPB1, AT5G01300, AT1G70770, PGL5, VIP4, BLH5, PIP2;8, AT1G61900, AT5G05365, LAG13, AT5G35280, AT3G50810, AT2G47500, AT5G01175, AT4G25315, ARR3, AT5G28140, AT5G54865, GRF2, ERD6, AT3G62422, AT2G16000,
WRKY36, CPK1, AT1G61390, AT2G13469, GCP4, AT5G22860, Fh5, YUC4, AT5G02000, AT5G61300, AT3G10880, AT3G61700, AT5G25850, AT5G10580, NF-YB6, AT1G22610, CAT6, SEH, MIR319c, AT1G01305, AT5G26220, AT1G31310, AT1G43980, ZFP3, RAP2.4,
AT3G46990, AT5G36080, EDA14, AT4G18460, AT1G61353, AT5G18540, PMD2, AT5G09345, AT5G26990, AT3G49040, RABA5E, TRM13, AT2G24030, AT1G76405, GH9C2, MAC3A, SBP3, GRF6, GAE5, APG7, GulLO7, AT5G49170, CYP735A2, AT4G06529, AT2G22122,
AT5G40970, AT4G04630, AT4G15160, AT3G51210, AT1G49260, AT1G49150, TPR5, AT1G44641, AT3G43352, chr31, PMR5, AT2G25312, AT1G36230, AT4G05620, AT4G04426, WOX5, AT1G09220, BSK2, AT3G26470, NRPB4, HB6, AT5G19060, AT1G07128, POR C, AT3G02500,
AT5G48420, AT2G41580, RAP2.2, EDA16, AT1G17330, AT1G61065, WRKY51, AGP10, XIG, AT1G28395, SIB2, AT5G42567, AT3G59930, AT1G26916, AT2G43300, AT2G41905, CPD, AT2G02190, AT1G50190, TTN1, AT1G33170, SCRL2, AT5G48750, AT3G05905, FUC1,
GNC, AT5G48710, AT3G58880, AT2G15710, SLAH4, RD21A, AT5G42620, AT4G17670, AT3G48237, AT4G10890, AT2G38090, AT2G17920, CRCK1, AT2G38330, AT3G50610, AT1G62490, LPA19, AT4G30040, AT5G20600, KICP-02, AT2G41050, AT1G64450, AT4G17700, AT3G62380, AT2G21530,
AT1G50330, AT4G32600, AT5G57330, AT1G63580, AT1G52950, RAB7B, AT3G45080, AT1G66530, AT1G63855, FBP7, AT3G29773, AT5G62900, AT1G68820, CYTC-2, AT2G21720, AT1G61840, GLR2.7, AT5G12410, GSTF10, AT4G13495, AT3G58877, AT4G15053, ATCOAE, AT3G23175, AT2G11880,
AT2G14110, XIF, AT3G22870, AT5G10750, AT3G13480, emb1441, AT5G42670, PUX4, XIC, AT1G47765, PGM, AT5G55430, GLYR2, HIPP27, AT4G05575, AT4G17410, CYP96A8, AT1G65875, AT1G70970, ALDH2B4, ROD1, AT3G63340, GRF5, GAUT11, AT5G40980,
VIIIA, VOZ1, LCR3, AT4G31240, AT4G26400, AT1G21150, AT3G43431, AT1G71691, SnRK1.3, AT4G17590, NAP1;4, AT4G13800, AT3G50780, CIL, AT5G66550, AT1G64385, PRE1, AT3G06410, AT3G58310, AT3G60690, AT3G31450, CW9, AT1G66490, AT2G19960, AT2G16380,
AT4G15670, AT3G15870, AT5G48650, AT1G53800, HPL1, AT1G29270, AT1G27300, MYB15, AT3G14890, AT3G28840, ABS2, AT1G75510, AT2G37435, AT2G36325, AT1G51538, AT5G02440, AT5G11020, bHLH093, GFAT, AT3G25495, AT3G24670, AT1G68970, AT2G23880, AMY3, AT1G05920,
AT3G24490, AT5G66950, CRK1, AT3G45230, AT5G49530, CES, AT3G07180, EXPA22, CXE12, AT2G36670, AT5G50310, AT5G28524, AT2G02430, SGA2, SIEL, MED19A, MIR825, AT5G61290, AT5G06380, AT1G44760, SPH1, ABI3, AT1G60310, AT5G67490, AT1G61667,
AT1G01453, NUDX14, ATN1, AT3G12930, GAMT2, AT5G22470, DWF1, AT4G25433, AT1G48510, GATA6, AT3G24250, AT3G16350, EDD1, AT1G59740, RD22, AT5G36260, AT4G16807, UMAMIT22, MIR172b, AT5G14370, AT5G46010, FLS6, AT4G37180, AT3G26235, AT4G03813,
ECT8, AT5G62080, AT1G67900, AAPT1, AT2G41730, bZIP6, AT4G07390, MRB1, AT5G23360, NANA, NAC097, ATRX, AT3G45630, PHT1;5, HSFA7A, UPL5, AT4G33770, AT4G27740, BRG1, AT5G19510, AT4G04180, AT2G04260, AT5G39532, AT2G25100, AT2G05150,
AT5G16610, AT1G19430, NUDT8, AT5G28495, AT2G28360, RMA2, AT3G48390, AT5G15520, PKS2, AT1G76360, LEJ2, AT4G39360, AT4G00840, AT1G53210, emb2731, AT3G17560, AT5G46915, AT2G40290, AT3G25290, CYCD4;2, EMF1, AT5G53490, AT1G14330, ECA2, AT4G18070,
MIZ1, AT3G53550, AT3G43270, AT5G33428, AT3G18773, AT4G24590, AT1G13940, AT2G01973, AT5G63087, XBAT31, AT1G77940, FOLK, AT4G21363, AT3G17155, EXT3, AT2G46810, DYW1, CHX27, AT5G22555, CHR17, MUS81, MYB9, RABG3d, WRKY71, AT4G29630,
NET1A, UBQ9, AT4G28150, AT3G08670, PDIL2-2, AT2G40230, AGF2, LON2, RCD1, AT3G45390, CDT1A, UGD1, AT5G39940, XPO1B, AT4G37570, PRA1.B1, AT1G14040, AT3G24700, PPR596, CYP83B1, AT2G32020, CRK24, SKD1, F8H, AT4G29930,
TT4, AT2G33847, ZPR4, AT3G57965, AT5G32678, AT3G51940, AT3G59080, AT4G34960, AT1G45207, GH3.9, AT5G43000, AT3G22415, AT2G30690, AT3G29175, AT1G66210, AT3G44400, AT3G45460, AT1G76110, LOG6, AT3G58210, AT3G43670, AT1G14688, AT5G41300, NIP5;1, AT4G03590,
UBP18, AT3G11130, APRR2, AT5G14680, CAM1, MYB62, AT4G19730, AT3G42545, AT4G22580, AT3G30235, VOZ2, AT4G12950, AT5G47160, AT3G45093, AT4G25620, NF-YA3, LINC1, AT3G56370, RAD51B, AT1G05550, AT2G12410, TTA2, DSEL, AT4G20930, GSTT2,
AT3G05675, AT5G55900, AT2G13851, AT5G37880, AT5G24050, OBF5, AT5G27606, AT5G63941, ERD4, AT4G32670, AT3G05230, AT3G15357, NPR1, AT2G23060, AT1G51720, AT3G19300, AT3G07510, AT3G02060, AT4G33700, PRMT3, AT1G53023, AT4G30250, AT2G27950, AT1G02080, AT3G61330,
CPL3, AT4G32350, PNP-A, AT3G14410, PIRL9, AT3G12030, AT1G47405, AT4G22592, AT1G64355, AT3G02880, AT3G01430, AT2G14070, PA200, SP1L4, CKI1, SLAH2, HL, CRT1, AT2G19840, AT2G39300, AT4G18593, CYP86C2, AT3G15480, AT3G63020, AT2G39415,
QS, AT2G31625, AT3G46320, AT2G16881, MIR173, AT4G04925, LRL1, AT1G13030, RBE, MIR162b, AT4G23520, AT1G68430, AT2G47310, AT3G09385, AT2G48030, AT5G62130, BON2, CYP71B21, PLL1, AT4G20325, AT2G19150, AT1G78820, AT5G35930, SPDS3, SIP1;2,
ARI8, SGR9, AT2G05750, AT5G16280, AT1G37095, AGO2, UMAMIT31, RLK902, UGT73C6, AT1G62170, AT3G12040, AT2G10405, AT2G39170, AT5G35150, FZR2, AT5G67020, AT1G67420, TIP3;1, PBB2, AT1G52540, SDG38, BUB3.2, ALE1, AT3G43722, AT1G56500,
AT5G57770, RBP47A, AT3G50808, AT1G15165, AT3G42220, AT1G62690, AT4G08876, AT5G02590, AT2G36854, EXT12, AT1G08315, MPPalpha, AT2G19210, AT3G54440, AT2G27430, AT3G48570, AFP2, AT2G12450, EMB2763, BHLH32, UTR6, PRP2, MYB34, AT5G27603, AT3G50925,
AT4G28080, TPR7, WIP3, AT3G14260, MBD02, AT5G61800, MIR472, AT2G47890, AT2G43560, AT3G24740, LCR62, AT1G51300, UNE7, PRR1, ELF8, GR1, CR4, HAI2, ABCG9, EXO70B1, CSLA14, AT5G28916, AT1G04470, ANX2, AT1G57775,
RALFL5, AT1G05520, AT1G52750, AT5G59080, PAS1, AT2G15150, BRL1, TOC132, AT4G07550, AT4G34770, NDT2, UGLYAH, AT4G27250, KAPP, AT1G48530, AT1G67365, SR34a, AT1G32530, AT5G54780, LBD7, AT3G02220, AT5G49060, AT3G25480, AT2G45340, SIAR1,
AT5G40810, AT1G16840, TEX1, AT5G44520, AT4G27350, AT5G59350, LPD1, AT5G44060, AT3G25725, AT4G18260, AT5G66440, ZIP8, SCRL26, PGL4, MYB46, AT1G15160, PFD6, AT1G75388, KUP6, AT1G51750, EIN3, AT3G26610, AT4G22760, AT5G24570, AT1G60670,
AT2G07790, AT1G61090, AT2G25355, AT2G21210, LEP, AT3G10460, AT5G09880, HB1, AT1G42450, AT4G18660, AT1G56390, MENG, MCM2, AT5G24710, ARF4, AT1G28375, CYP715A1, TRM6, AT1G27008, GulLO3, NUDT4, AT2G31985, AT3G23530, AT5G22970, PMT6,
AGL55, HEC1, LCR37, AT2G04060, AT4G07336, bZIP23, ABCB26, AT1G72340, AT5G14940, FMO, AT3G49950, SOG1, AT4G01455, AT4G27890, AT1G08440, MIR157a, UPL7, APK1A, AT3G61020, AT2G32340, AT3G19500, AT3G53070, AT2G44000, AT5G22100, AT1G03457,
AACT1, AT2G45750, AT3G22270, AT5G10590, SCPL13, SCL1, AT4G20760, AT2G41380, AT1G62320, PUP19, AT1G49170, MIR167a, FD, AT4G36010, HMG1, AT5G26180, LPP4, AT1G34640, NIP4;2, AT2G06500, AT2G03930, AT2G37160, AT1G33660, TPK1, CEF,
LOX5, AT1G24560, ST2B, AT1G78720, AT1G02320, AT5G57150, VGDH2, AT1G74510, AT5G23480, AT4G25690, AT3G07274, AT3G22580, AT5G56880, AT1G64830, HEI10, AT3G30685, NIA2, MEE47, AT1G61420, AT2G40640, STRS2, AT2G16760, AT1G72180, AT2G01010, AT1G34405,
NDPK2, AT2G43700, A/N-InvC, AT5G63700, ARF23, AT3G42535, AT3G07565, AT1G26762, AT3G48380, HEMD, IQD24, AT1G28190, AT1G62863, AT1G35590, AT1G48290, AT3G05110, AT1G12490, AT2G38410, MYB33, AT5G66050, AT4G05550, AT1G52342, ABI1, AT3G12020, AT3G01860,
ATE2F2, UGT74D1, emb2742, AT1G28640, AT2G26511, AT1G70020, AT1G77020, AT5G48740, AT5G04700, RIE1, AT1G23040, AT4G24310, NRPD1B, AT5G02480, AT5G44568, AT2G29810, AT4G15460, AT1G58110, AT2G14206, AT3G04840, TRH1, AT3G17550, AT5G35339, PG2, MIR842,
WPP2, THAS1, PERK14, AT2G15020, AT3G17120, LYK3, AT5G05090, AVA-P2, AT4G31985, IAA28, AT5G35932, AT1G04670, AT3G62810, AT3G50301, UBQ12, AT5G47540, RGF1, IAA1, AT1G27260, AT1G42390, AT5G03430, BSK8, ENODL4, AT1G12120, YUC10,
AT3G22660, AT5G55330, GYRA, AT4G18580, DML3, AT2G03630, ZIP6, AT5G43245, AT4G25610, AT1G02750, CYP708A2, AT5G17847, AT5G15140, AT2G15730, AT4G17370, AT1G54200, ERF73, GASA6, AT3G44245, UBC36, AT3G48840, AT2G42460, AT4G33070, AT5G28892, HSP81-3,
AT2G21640, AT1G31380, ZFP1, AT3G22670, MEF19, AT3G45160, AT5G65260, AT1G64625, AtVEX1, AT4G07540, AT5G33432, AT4G25390, AT2G03300, AT3G28295, HRB1, PYL4, CLE22, AT3G11580, AT1G18410, DEAR3, CPK30, AT5G44005, AT3G54680, AT2G24880, AT1G12180,
AMT1;2, CUC3, AT5G59740, AT3G61960, AT1G63420, SQP2, TPS04, TET5, E2F3, AT1G53040, AT5G28970, SWEET12, G2484-1, AT1G30690, AT5G28515, AT1G56670, AT3G01472, PCL1, AT3G27040, AT4G28330, AT1G05540, RLK4, SPP2, AT3G04470, AT5G59260,
AT1G48170, AT4G25400, AT2G15610, AT5G44820, AT5G40316, JAX1, AT1G70180, HB53, AT3G27809, AT2G45695, AT1G01320, AT3G54080, AT3G49720, AT2G38995, AT1G12500, AT4G26830, MSL10, INT2, AT2G43880, scpl44, AT3G19274, AT2G43890, CYP705A21, TEM1, EMB3147,
AT5G34849, LBD4, TBP2, AT4G18282, TIR1, MYB68, RPP4, ROPGEF10, AT4G19460, AT1G62870, CLV3, AMT2, PIS2, AT2G26860, GATA19, AT5G23430, emb1427, AT4G12540, AT3G61090, MGL, MYB108, AT1G79470, PSD3, AT2G17036, AT2G38710,
AT2G10537, ARIA, ICK5, MLH3, PGK1, AT4G14096, AT4G05030, AT1G70960, TBL38, AT2G22210, GLK2, AT1G53410, ENODL16, AT4G14250, AT1G05577, AT1G34010, AT5G44170, AT3G49520, AT5G28040, AT2G24040, AT5G09720, AT3G09375, AT3G11880, PREP1, CRF4,
AT1G11710, LINC3, BSK7, AT1G75730, AT2G10605, AT5G64030, AT2G10965, AT3G30250, ABO5, MYB3R-5, TET14, AT2G04037, AT1G65032, AT1G54310, AT2G32885, AT4G32370, EME1B, AT5G52840, AT1G77220, MYB77, AT5G59230, AT1G05790, CSR1, AT3G05727, AT1G47300,
IPP1, AT1G80520, LAX2, AT5G04860, AT4G02940, AT2G32110, AT1G30925, AT3G44805, AT2G07310, AT1G22730, MIR397a, AT5G50900, ANAC026, GSTF11, AGP15, AT4G36590, AT1G49900, AT2G39270, ATMS1, AT2G14290, AT3G46240, TPR12, AT3G07568, AT1G31772, PDLP7,
AT2G25280, AT4G28290, AT4G08097, AT5G03110, AT3G05525, AT5G10350, AT3G04960, CHX18, AT4G28420, MIR165b, AT1G07220, AT3G52460, AT1G63850, AT1G35745, ATSPS4F, GBF6, AT2G25530, AT2G11220, AT2G40070, AT1G27640, AT5G48780, AT5G34945, AT1G22290, WAVE5, MSH1,
AT2G20595, AT5G27370, AT3G55310, AT5G55565, AT1G03440, SAL2, VIIIB, PAL3, AT1G53190, PPOX, AT5G20120, AT1G58130, ANN6, AT1G73200, BAG2, MOS14, VLN1, STY46, PUB8, AT5G14790, GALS3, AT4G24750, AT4G09432, COP9, AT1G24580,
AT1G65120, PFT1, SADHU7-1, UGT75B1, AT5G41030, LSH9, ECT2, AT3G54270, AT5G64401, AT1G64540, AT2G28220, AT3G17740, HAT2, EXPA10, THE1, AT-P4H-1, AT3G27360, AT4G33060, AT2G08986, AT5G11220, TTL, AT4G39060, AT4G12000, ATIM, AT1G15430,
AT1G55680, AT4G32640, AT1G50410, AT4G14060, SIR, TH7, AT3G44810, BAM2, PUM11, SAH7, CM1, AT5G17080, AT2G07180, RIP5, AT4G12405, AZI1, SYP52, BGLU1, AT3G13680, AT1G06200, ERD5, AT4G22730, PRXCA, AT1G07750, COL5,
AT3G27950, AT2G19460, AT1G15230, AT2G47010, J8, AT5G35120, AT1G20970, AT2G10970, AT1G30080, MSL5, CYP89A2, AT2G03200, AT2G30050, AT3G04970, AT1G55530, AT3G01790, MYB60, AT4G14350, AT1G76190, AT5G62620, ECP63, AT2G03470, AT5G26360, AT5G05010, AT4G15590,
AT5G50330, AT4G27900, AT1G80610, AT1G47317, CAP1, AT4G10370, AT1G14020, CCB3, BCP1, AT3G57680, AT2G38260, AT2G30320, PDLP6, AT1G43624, AT1G31220, GTA2, AT5G36297, OFP1, NEK4, TAS3b, AT4G17810, AMY1, CLA1, AT1G54280, AT4G08410,
AT1G48590, MUG6, AT2G30480, AT1G67865, GDU4, AT4G03260, AT2G14700, AT1G04880, AT5G49100, AT5G41060, ATL15, AT1G16500, AT4G07662, AT2G27340, AT2G29770, AT4G20770, AT5G51812, AT5G42860, AT3G54830, AT2G22345, AT3G55600, AT1G59550, bZIP42, AT4G28370, AT3G13980,
AT3G58770, RTFL17, ORC3, EDA31, COPT6, AT4G10613, SDR2, AT3G25750, AT5G08350, AT5G17190, AT1G70450, RFO1, AT5G48800, AT2G19802, AT4G34080, AT1G53370, AT2G28780, AT1G09110, RLK, AT3G47610, WRKY61, CXE17, AT2G30650, AT1G09820, AT2G20740,
CKA1, ABA4, AGO3, AT4G21110, CYCA1;2, AFB4, PSK4, AT4G36370, GSH1, FRO1, AT4G11630, AT3G52527, AT3G05193, AT4G22060, AT2G42550, ERF38, AT4G33380, AILP1, AT4G02482, IPK2a, AGL99, BT1, AT4G12900, AT2G28690, AT5G01970,
AT2G41360, CRF11, SRO3, AT1G73110, BLH7, AT3G12590, AT3G44070, AT5G36200, AT5G28527, AT1G02060, AT5G11410, ETT, KNU, AT5G33410, ROPGEF14, AT5G65300, APT2, AT5G14890, AT4G31150, AT2G31345, AT4G08960, AT3G13062, SPA4, CB5-D, AT1G70040,
AT3G05345, AT4G33620, AT1G80000, CYP96A9, SKOR, AT3G06130, AT1G52610, AT1G36030, AT5G51470, AT3G11960, AT1G31850, AT5G44730, UGP2, AT4G19500, MYB0, AT1G14480, AT2G14630, SCL28, AT5G66770, NIP2;1, AT1G16680, AT3G25795, SDG14, ADSS, AT2G11820,
AT4G12180, AT2G22941, AT4G29520, RABA1d, AT4G15240, AT4G12290, SE, FBS4, AT5G42430, AT1G34420, AT2G04495, CNX5, AT4G07770, SCAMP3, AT3G58640, GATA4, AT3G15120, AT1G28310, AT5G09960, AT5G56840, NUDX27, AT3G56520, AT4G27450, AST91, AT4G28800,
KIPK, PHT4;2, AT1G68630, AT3G29220, AT3G47590, AT2G31800, MAN1, ACHT5, AT4G36170, AT5G26620, RTFL3, SKIP2, AT5G25290, PAB8, AT4G13590, YUC9, AT4G14315, AT1G22630, AT4G20160, AT1G34560, AT3G44080, AT3G17365, AT1G69580, AT5G38037, AT5G61970,
AT5G53592, AT1G11940, ATMPK13, AT5G38980, AT1G21670, AT5G53451, NAC007, VSR7, AT3G53010, ALY3, AT3G56275, AT4G31060, AUG6, AT1G56230, AT3G42353, AT1G06100, AT1G23700, AT4G07795, AT1G35790, PLP9, AT2G47740, HCF243, AT3G14250, AT5G38960, AT5G66940,
AT4G17900, AGP4, NAC046, AT5G63410, IND, AT1G74140, SVL2, DGL, AT5G66710, AT5G22080, MPK20, AT5G22600, AT5G57120, AT2G15360, AT5G39870, AT5G43410, NUDT7, EMB2759, HEMA2, AT3G14595, IAA29, AT5G53588, GGPS1, AT4G39720, FLK,
AT2G36550, AT4G29035, UNE2, JKD, AT3G15430, AT4G16870, AT2G28490, AT2G40630, AT2G36570, AT5G34871, LBD11, AT2G19130, BCAT4, AGL16, AT5G15660, AT5G25800, BBX19, AT1G34400, AT5G42223, AT3G48410, ATL3, NAK, BT2, AT3G25660, KUP3,
ADC2, AT2G41020, AT4G31690, SHL1, KNAT2, BSK10, ARP4A, AT2G15500, AT2G35170, AT1G79420, AT5G06805, AT5G54750, CRY1, AT3G52270, AT2G27520, AT4G18425, AT5G42504, CYP711A1, AT5G61445, AT1G73850, FRA1, AT2G26030, MSR1, AT5G49320, UKL3,
AT3G15420, AT4G11410, BIG, NPC2, PPL1, AT4G21902, GALS1, AT2G29040, AT5G03390, AT1G49230, EMB506, AT5G59210, AT1G62214, AT5G60750, AT2G11983, AT5G07152, AT2G34186, GLP6, SSL1, AT4G08868, AT1G04560, AT1G51820, AT5G28672, AT2G19200, AT3G52640,
AT5G59770, AT1G33260, AT5G64420, AT5G56590, CSN5A, AT3G32980, GR-RBP3, AT2G11165, AT5G55970, AT1G64580, AT3G43123, AT3G44650, AT2G13440, AT5G45240, AT3G07810, XLG1, AGL34, TIM8, AT3G28155, GRIK1, PUM4, AT1G20735, ATDOF4.2, UGT73D1, AT5G16720,
SOB3, AT2G05340, AT5G59960, AT4G03010, AT1G36280, HAI3, SDG25, PRR2, AT1G15740, AT3G57880, AT2G28320, NAP1;3, AT2G19530, RALFL8, AT2G12320, LOX1, AT1G17090, TFL1, AT3G50640, AT5G26617, AT1G80450, AT1G55045, AT1G68140, PHT3;3, AT5G28400,
AT1G24640, AT3G52055, HVA22A, TPPG, EB1a, AT5G28410, AT4G24140, AT1G27110, ATL8, HIPL2, AT5G05570, AT5G53830, AT4G24710, AT5G61570, AT3G11370, AT1G09320, AT1G72570, AT2G25760, TSD2, AT1G36730, AT4G09950, AT1G23910, AT1G68580, AT2G41450, MAK10,
AT1G36732, CPUORF7, AT4G21213, APG1, TPS10, AT3G58080, AT5G08630, AT3G43402, RALFL4, NAC071, AT3G43880, AT4G09965, PDIL5-3, AT1G51670, AT5G65240, AT4G10500, AT5G57500, SNC4, HK5, LPLAT1, AT3G17950, AT5G35380, AT5G20370, AT4G17350, AT4G39700,
AT3G26580, GH9B18, PAL4, AT5G66340, ckl8, AT3G05415, AT5G40710, AT3G50320, MIR166c, SLT1, AT4G22770, AT3G03550, AT5G41960, AT1G50730, GH9B1, AT3G45500, AT2G29010, AT5G66820, LEC2, HCF136, SINAT2, AT4G12190, AT4G14930, AT1G79190, NHL12,
AT1G73530, GTB1, SOS4, HB34, AT3G11773, AT2G27775, AT2G13470, PLP3a, NAC057, AT3G46500, AT2G11462, AT5G61530, AT4G39280, AT3G04700, KEA6, AT1G31520, VAMP721, DL1C, NOL, AT5G67430, TLP9, UMAMIT34, AT1G43260, AT1G12720, AT5G34867,
RRP41, AT4G08151, AT4G13550, AT2G22955, AT4G16447, AT1G29320, CYCB2;2, SEX1, FTSZ2-1, AT5G03905, UFO, AT4G01410, AT4G13210, TRM27, AT2G45460, AT5G49050, AT1G03320, ABCB6, AT5G27700, AT4G23432, CDS1, GPAT1, AT2G17460, AT2G13175, GRXC1,
AT2G05935, AT1G69070, MYB37, MYR1, NHD2, MYB21, DEG1, AT3G44960, AT4G11680, MYB59, UBC10, AT2G34238, AT5G25615, PP2-B11, AT4G10414, AT2G37510, AT2G05985, AT3G57600, AT3G14140, AT1G72800, ABCF1, AT1G14010, AT1G24420, AT5G45350, PIS1,
PRF1, ACHT3, MOS11, AT1G63230, AT4G04375, SCAB1, AT1G51620, GSK1, AT1G70550, CYCA3;3, GRXS13, BBX12, NHX2, AT3G61947, AT5G24680, AT1G18871, AT1G78860, AT2G45670, HB20, AtCaN2, AT4G32990, PRR3, AT4G08035, ETR2, AT3G49810,
FBW2, MBD11, AT4G11030, AT3G28855, PME1, Sadhu4-2, AT5G41100, HAI1, AT3G55735, AT2G36600, AT4G35710, AT1G18290, AT5G47928, SGR4, ATL4, CLE11, AT2G11150, AT2G32320, AT5G53590, emb1974, AT1G02650, AT4G32510, AT4G33290, AT2G46940, AT3G46350,
AT4G18375, ATPMEPCRD, AT4G10810, AT1G71970, FER1, AT3G21080, SYP72, AT1G71020, AT3G26820, AT5G39480, TH8, AT5G53790, AT2G45910, AL6, AT2G35820, UGE1, AT1G01880, LCR50, MYB107, AT3G47050, WIH1, AT2G25565, AT1G29840, AT5G17700, RAB8,
IDD5, AT1G35350, AT1G66360, AT4G34975, AT3G42553, AT2G30660, TOR1, HB18, AT5G08660, AT4G27810, AFH1, BBX16, AT3G26430, AT1G80810, AT5G19740, AT4G22170, SMC6A, AT5G53410, AT4G06692, AT4G30630, EXPA23, PHOT2, HK2, AT4G34380, PARVUS,
MIR399c, AT1G31490, ARR4, AT5G45310, AGL61, AT1G45760, AT5G44660
